# large intestine

Organism: Homo sapiens
Source: Harmonizome dataset TISSUES Curated Tissue Protein Expression Evidence Scores
Set type: tissue
Association: protein-tissue associations by integrating evidence from manual literature curation
Measurement: association by literature curation

The more terminal division of the vertebrate intestine that is wider and shorter than the small intestine, typically divided into cecum, colon, and rectum, and concerned especially with the resorption of water and the formation of feces. (BRENDA Tissue and Enzyme Source Ontology, BTO_0000706)

Genes (1374):
GADD45G, CCDC80, MTDH, SNCG, SDHA, CD59, AGR2, PPM1A, TRAF2, ZNF28, SPINT1, SLC28A2, DHX58, MTERF1, AFTPH, PGPEP1, DOCK10, NECAP2, TFF3, MFSD6, LIF, CXCR4, STEAP3, CTNNB1, TMEM134,
CXXC1, MECP2, SMAP1, HSP90AB1, CEP89, SMU1, SLC17A5, RANBP3, TMX3, VSIG2, RNF167, ZNF280D, LIME1, SRSF6, LGALS12, KRAS, RUVBL1, EEF1AKMT3, COQ6, CIDEC, ELOC, GUCY2C, GFM2, FAM110B, MSL1,
LYZ, MYCT1, ASS1, SIRT7, RPS18, GALNT11, ESAM, VPS35, FAM156A, PDIA3, SLC5A12, ZMYND11, RUVBL2, RSAD1, ANKEF1, CLDN8, UMPS, SLC38A12, NXPE1, PSG3, TSPAN13, GOSR1, ROBO4, PAX4, RIPOR1,
RAB17, RSRC2, GLB1L2, MUC20, ARHGAP32, DNAAF2, NQO1, MTARC2, ALPG, TPST2, CTSZ, PPP1R12A, GADD45A, HTR2B, PTGES, TSPAN33, TMEFF2, KRT18, CLEC18C, RSL1D1, COASY, ORMDL3, ATP7A, APOA4, CS,
CYP2B6, BTF3, RPL26, ALAS1, TMEM184A, KMT5B, MYO10, EPS8L3, PPIE, PLA2G15, TNS2, SNRPA1, CTDP1, CHORDC1, FOXRED2, PROC, KLK6, ASMTL, GIPR, C6orf89, ZNF496, SVEP1, ERAL1, ABTB2, P4HA3,
GRM8, CDK5RAP3, CFLAR, WSB1, PLIN3, MTMR8, ZFP64, LAMB1, BLCAP, MED18, AKNAD1, RPL37, SFTA2, SHROOM3, HOXB6, CLDN3, SLC39A14, H2AC17, RELA, E2F3, ALDH1L1, BCAS3, RPL27A, FAM151A, RNH1,
ABCF2, KHNYN, LARP1B, CLCN3, TBC1D23, ZBTB20, MYOM3, FA2H, PARP1, ZNF280C, DPP9, DCAF8, GCNT3, WDR13, PRICKLE3, OTUB1, PTOV1, CLMN, PABPC1, TMC5, SLC22A7, PRDM10, OSBPL2, MLX, IMMT,
TIGD6, UNC45A, GPA33, RBM15B, ABCB6, SMAP2, ANAPC1, MACC1, AXL, RASAL3, GREM2, RPL35A, HYAL1, RAB22A, FAM3D, CKMT1A, TDG, STC1, FPGT, NUP85, PAXIP1, SNRPF, CA7, TMEM39B, CARS2,
RPS15A, SQLE, AKR1C3, MDM2, H2AC11, HNRNPDL, STARD10, CARD14, EIF3K, NAA35, PLAGL1, PMF1, TNFRSF10B, SRI, QDPR, U2AF2, NOXO1, SCFD2, PRDX2, MRPL49, ZC4H2, ADIPOR2, B4GALT4, PRPS1, SURF1,
SERPINA1, IGFBP4, LARP4, HSPA5, VPS52, SLC23A1, NBN, PDE10A, AHNAK2, GUCA2B, HEATR6, ARSD, CA9, MCRS1, MTHFD2, PLEKHA1, TMC7, SLC22A6, C17orf78, VRK2, CRYBG3, EZR, ATP8B4, IL37, MUC12,
TBCD, ASB8, CCL24, PROM1, MORF4, HABP2, LGALS8, PPP1R26, FBXL5, LRPPRC, CLEC7A, IGF2BP2, PRR15, FIG4, VAV2, SUMF2, GHRHR, ALDH1A1, PLAAT3, TPM3, WFDC2, ARHGDIA, RAB1A, PPP1R21, INO80B,
FOXM1, ERCC6L, SEPTIN11, AIG1, ST7L, VIRMA, ANXA13, MIS18BP1, PPP1CC, HPGD, RPS19, LYRM1, PLEKHA3, FCGRT, KRT7, TMEM54, PPP1R14D, TUBAL3, PIGG, BCLAF3, RAB3IL1, ACOT4, AEN, SRP14, COPZ1,
GIPC2, SLC19A2, APTX, FAM50A, PYY, WDFY3, TRAF3IP2, ELP6, SLTM, TSEN15, GADD45GIP1, EGLN1, GPBP1L1, TMEM252, HKDC1, FLVCR2, TP53I11, DHRS4L2, ATRIP, IMPDH2, ZNF22, PARP8, USP48, ZDHHC3, TNIP1,
CTNNA1, POGZ, UBAP1, ESYT2, TINAGL1, EIF6, TBC1D2B, CNDP2, PYCARD, COQ10A, ERC1, KIF18A, IRF2BP1, ATP10B, KIF21A, CKB, SLC12A2, SERBP1, ZFAND1, SLC30A5, CNNM2, ILK, PRPF4, SND1, SETDB2,
DCDC2, MIR4315-2, ACSL5, PSMB6, SLC5A10, ANKMY2, HSD17B11, CLEC18A, ADGRG5, FAM3A, MGME1, SUMF1, SDCBP, MARS1, MPPED2, NEUROG3, RHOF, HAUS5, STOML1, RARG, TP53I13, GALNT10, LTB, SLC12A8, UGT1A10,
PPP2R1A, UBE2E1, ZSWIM1, PAFAH1B1, KRTCAP2, PPP1CB, NCKAP1L, CSNK1G2, TRNAU1AP, TMEM187, LNX2, DENND1C, KRT24, ASPN, H1-0, RMC1, MAP3K10, HDHD3, LYPLA2, PAQR5, SSR2, EXOSC2, PLEKHB2, PDE5A, SPATA20,
TPM2, TRIOBP, FGFR1, TMEM39A, CLCA4, MTIF3, KCTD9, WARS1, ZNF529, INPP1, ADCK5, EDN2, UBXN11, NPRL2, SIGIRR, SLC35B3, TBC1D9B, MBOAT7, CD44, DIDO1, LGALS3BP, ARSB, CASZ1, GSKIP, ABCC3,
RP1L1, CARMIL1, JAK1, BTBD2, ADGRL3, GPRC5A, CD177, H2AC15, SH3RF2, SLC47A2, CUX1, LRRC19, CCL7, SLC35E1, ARL15, KRT8, FBP2, CARF, KCTD5, ACOX1, SMCO4, STX3, RAB19, XPNPEP2, MTRFR,
MRPS11, HDAC11, SLC9A2, LITAF, NR1H4, MEP1A, SMPDL3B, MUCL3, HSPA9, JDP2, LPAR2, MELK, USP22, EIF4ENIF1, PFDN1, RPS18P12, DHX32, CACUL1, AMDHD1, CALML4, CCDC92, PLSCR1, LMLN, ENTR1, C8G,
MUC4, CD164, SUMO1, RNASE3, SMAD3, DYRK1B, RAP1B, CLTC, TSPAN1, SGO2, PATZ1, OTUD4, TRIM39-RPP21, SERPINB6, SCAPER, PTPN4, KIF20B, AP3B1, SGIP1, PYGB, CACYBP, WSB2, SPRING1, GAPDH, CCHCR1,
ACBD4, PTPN12, SNX3, ZNF394, NLRX1, SMARCC2, PTBP1, TCF19, ANXA7, HERPUD2, ACKR5, ADGRG1, GTF2I, DRC3, TASP1, MCM2, TMIGD1, PPP2R5D, TCF7L2, NDUFA9, ANGPT2, GLS, CBX8, ALDOC, SRSF9,
UCK1, NMUR2, SOD1, NDUFB9, SRSF5, GOSR2, TPM1, SLC25A39, GJB2, LEO1, ELMO3, METTL18, YWHAB, LRRC66, RPL24, H2AC13, TGM2, NOP14, TSC22D3, SPINT2, RETREG1, RNF38, AGTRAP, NFKB1, HSD17B2,
PIMREG, REL, CLEC2B, ACVR2A, AADAC, AGRN, HSPD1, MIOX, SLC6A7, TRIM39, UNC5CL, GLDN, TUBB, PCNX2, H2AC16, WFDC1, BCLAF1, RGN, GNPNAT1, BCO1, CHCHD4, GCHFR, YIF1B, TICRR, CEACAM7,
LYG1, CLIP1, NEK3, PSTK, RPS10, SNX7, PPP1R9A, POPDC2, SMAGP, RNASEL, CYP4F11, GATAD2A, MTAP, RNF111, RPS6KA1, RAB25, MUC2, EGLN3, CCL26, AHRR, SRRM1, UBE2V2, MT1M, NOX1, TMEM223,
NTRK1, NAPEPLD, RPS6, SLC9A3, BRD3, APIP, USH1C, DROSHA, XRN2, ESRP1, PHOSPHO1, GNB3, TRAPPC11, GAREM1, OSMR, GAPVD1, IL12RB1, BARX2, TP53RK, MUC3A, AOX1, MRPL38, CSTPP1, PYCR2, PTTG1IP,
SPRTN, DNAJA3, ANXA3, ADTRP, TADA3, GHDC, MAP2K2, EPN3, ETFA, OGFOD2, HMBOX1, PAPSS2, MISP, TRMT2A, FEM1C, PPIL4, ATP8B1, YTHDF1, CTSO, THRAP3, KLKB1, FMO1, CLRN3, PGAP3, CASP5,
G3BP2, U2AF1L4, CRYAA, HADHB, PRRC2B, CERS6, SLC27A2, EPCAM, ITPA, NDE1, EXOC3, FERMT2, BIN2, TMEM45B, RPL3, GDPD2, SLC35A3, EEF1G, SDAD1, DNAAF5, AP3S2, CDCA8, TRIT1, FGF19, CLDN2,
ATIC, REN, CAD, TSC22D1, CD82, SLC26A3, SMIM3, SLC35A2, ESYT3, CFAP410, DDOST, TMEM80, NCBP3, DNAJB2, RPS5, MYH11, FUT5, CORO7, ODAPH, SLC35B2, PHF10, B3GNT1, TRABD2A, PODN, TSHZ1,
SLC44A4, AKAP1, CCKBR, RAB21, LGALS9B, G3BP1, SLC35F2, CTSL, IL17RE, SEC11A, TDRD6, SLC25A34, UBXN1, NPHS2, EXOC3-AS1, PCGF2, AK1, OCLN, POLR1D, MAP3K9, NOS2, PRKCZ, E2F4, IARS1, CYB5R1,
RNF19A, CLPTM1L, LIPH, VPS45, AHCYL2, LRRC49, ACTN1, GUF1, ANKZF1, WDR55, SLC6A18, NLRP3, TYW2, PSEN2, POU2AF3, RNF43, ATL2, FABP1, NR4A1, RPLP0, PPHLN1, ZNF562, GLRX2, TM4SF20, UBE2K,
ZNF217, SRRM2, SNX2, PLEKHA5, FTH1, INTS11, RAN, ASAP3, HLA-DRA, C3orf52, TRMO, SLC16A9, RNASE2, AKR1A1, UPP1, SLC25A16, WDR1, SLC44A3, NIPSNAP2, SLC22A4, SMTN, GLMP, OLFM4, FOXI1, HNF1B,
STARD3NL, CNOT11, EDEM2, WDR44, TMBIM1, SPON2, IFT38, CLTRN, RHOJ, UGT1A8, RPS8, SP1, LIMA1, IQCB1, AKAP7, DNAJB5, FUT3, PPP6R3, AKR1C1, STX12, SDCCAG8, NSUN4, MSTN, SCEL, SLC39A10,
RNASET2, NOTUM, PTPRB, MGLL, TGFA, ABCB5, TOR4A, TLE1, PSKH1, SNORA29, RBM8A, ATP4B, CLIC5, GLUL, SLC47A1, SMS, ICA1, ACTR3B, BOLA1, AQP2, AHCY, GSTP1, SLC22A2, RPRD1A, PLK1,
ZNF212, HEPH, REG4, QPCTL, CMPK1, NEMF, CNPPD1, AKR1C2, HSPH1, B3GALT5, TP53I3, RETSAT, RPL9, EIF3L, CES3, HDAC5, ANKRD13C, CPE, ITPKB, TMEM184C, FKBP2, MICAL1, TRIM15, MCMDC2, CISH,
ICOSLG, RORC, INTS12, FBXO22, HNRNPA0, APPL2, ARHGEF10L, EEF1D, SLC30A9, CCT7, KLC3, MUC13, RPS20, ETS2, YWHAG, BTN2A1, SAE1, LTBP3, NPM1, ALDH9A1, CLCNKA, RPL21, PTK7, E2F5, DCHS2,
SUPT3H, BOLA3, GDE1, DUS1L, CALR, PTPN3, NUP62CL, TSEN2, CEACAM1, ASPM, PRSS8, HMOX2, WDR77, CAPN13, TFF1, LAT, FERMT1, STAP2, EGF, SOD2, NUCKS1, TRIM31, TMEM200A, DPY19L4, BCL2L1,
SMG8, MOCS1, ATG9A, FAAH2, PHF23, PEX6, MBTD1, MFSD11, SRSF1, ABHD17A, CD109, SEMA4A, ATP8B2, DUSP6, MAPKAPK3, VTA1, DEPP1, SLU7, RPL28, GLB1, CRABP2, SCAP, GUSB, CDC25C, PEDS1-UBE2V1,
DAO, ZNF561, CLDN4, ETV4, TNFRSF21, SLC23A3, STK16, DMRT3, INSL5, CASK, NOP2, FTSJ3, DPEP1, ATP11B, MS4A12, CXCR3, ADAMTS5, LGALS4, HDX, TNPO3, BRAF, AKR7L, NIPSNAP1, PCNX1, P4HB,
MBNL2, SELENBP1, DPYS, AMT, ITM2C, CARD6, BLTP1, TYW1, YWHAZ, VPS33A, PEDS1, SH3D19, HMBS, DBR1, ACOT7, DISP1, ACADL, TXNDC12, AQP8, GALNT9, GTF2IRD2B, TFF2, PKP3, FNTA, LSAMP,
PHETA2, GAL3ST2, RPS3, HOXA9, GALE, TDP2, DAP3, ZNF468, LMO2, TP53, DOK4, SRPRB, PGA3, DDX24, BTNL3, PPP1CA, MYO5B, PLK2, THNSL2, PRRC2C, TRPM7, SPIB, CHEK2, DHRS3, CASD1,
DNA2, VPS8, POLR1A, PCDH18, RNF40, FTL, DSG2, FURIN, TERF2IP, ANXA10, NCF2, RBM28, C2CD4A, MIR4315-1, SGK2, ZCCHC10, TRIM8, CFB, GTF3C2, TMEM267, CXCL17, SPATA7, DVL2, KLHL24, NFIB,
FAU, OGG1, FAM234A, CYP3A5, YY1AP1, CDK10, PECR, HSPA8, GDAP2, IDH2, SLC61A1, ENO1, ATF7, TENT5A, RHOA, TM9SF2, NAGPA, TMED10, RAB23, PTPRJ, RGS14, RNF185, TM4SF4, MEPCE, PHF20L1,
GTF2IRD1, TYMS, TP73, CALB2, PEX26, LGALS9C, TCEA3, ST3GAL4, CRADD, ZNF830, HOXB5, DEAF1, PFN1, DNAJB12, ASPHD1, PHC2, VPS26A, ZZZ3, ST13, SYBU, PSME3IP1, ZFP2, TMEM86A, ZNF552, RAD17,
DEPTOR, NR2C1, ACADM, AZGP1, RNGTT, SLC41A3, LRG1, PLCL1, CNPY3, POLR2J, CWH43, SLC16A1, CUL3, ALDOA, MPZL3, ANXA9, DDX21, MICAL2, HPDL, RPL18, NAA16, CIMAP1D, LARP1, AURKA, PHB2,
CAPRIN1, MRPS12, ZNF3, LEFTY1, FRMD8, SLC2A4, CDCA4, TRPV4, HSPG2, PLCD3, ZG16, CDX1, COL3A1, ZNF821, GSDMB, PDGFRA, TRMT2B, FAM161A, ATAD3A, CD151, INTS8, CHP2, ARID5B, ABLIM3, NSMF,
ENC1, MYH14, SPDL1, MRPL34, GANC, MAP4, SLC29A1, BPGM, CSDC2, CNOT8, CBLIF, SLC37A4, HDAC7, EFR3A, FBXL20, TPD52, HFE, FGFR3, PGK1, HNRNPF, MRAP2, RAC1, BTG1, TRMT1, RPL39,
LRRFIP2, NIP7, ATXN2L, CDH17, BTNL8, DOCK2, ARHGEF17, DNHD1, LMNA, SLC22A11, DNAJC10, LAMTOR5, PPP1R1B, BIVM, BSPRY, UTP6, HACD4, TSPAN3, SULT1A1, GDA, ANKRD49, IL15, PTPRR, STK17A, SOD3,
IQGAP1, ARFGEF3, CREB3L1, SYMPK, SLC22A12, ARHGEF19, EEF1A1, USP34, RPS2, CDC20, SLC14A1, CDKN2AIP, PAMR1, ATP6V0D2, FBXL12, RNF186, TPI1, DPP4, MMP7, ZNF616, RPS9, GLO1, PARVB, ATP5F1A, UBE2S,
RTEL1, SLC11A2, ST8SIA1, SLC39A5, SPDEF, DPH2, SLC35H1, STUB1, PRPF6, THOC5, EI24, TMPRSS4, ARHGEF38, ITGB7, ATPSCKMT, ISX, TMEM248, NOXA1, GEMIN8, SIDT1, DNTTIP2, PYCR1, HOXD9, SEL1L3, C16orf89,
HAUS6, NOSTRIN, SAMD9, ARHGAP29, HDAC8, CLDN7, CWC27, SMAD2, SLC22A23, SMYD3, TMC4, EREG, ZNF586, ZNF250, DHRS9, ANXA2, FBXW5, TMTC3, HHLA2, TMEM214, MED1, NMRK1, FHIT, RPL5, SNAP47,
FOS, FAM114A1, ARHGAP8, AP1M2, ZNF524, MARS2, PHKA2, AHCYL1, ADGRE5, CKMT1B, FANCC, GABARAPL1, NXPE4, GRAMD2B, CTBP2, DUSP18, SEMA4B, EIF4EBP1, PDZK1, TM2D3, PMPCA, SMUG1, PLD3, LPCAT4, BBS1,
CHCHD2, DUS2, SMYD2, FOXH1, MANF, BKGD, ZWINT, NMNAT3, GOLGA2, CDC40, GSN, CYB5D2, HOXD10, GADD45B, TSKU, UBQLN4, CHST12, CDK18, DNAJC19, EWSR1, ABCE1, TRAPPC3, SERPINA4, OXCT1, ZNF555,
C1QTNF1, GPATCH4, KITLG, RPS29, SPG11, SLC28A1, PEX19, GSTM1, CDX2, CAMLG, SNRNP25, SLC25A3, ABHD17AP1, TAF1B, WNT11, SULF2, EIF3E, CLCA1, TMEM61, FOXF1, MT1X, GKN1, SCNN1A, KCNK15, DMAP1,
FKBP8, DGCR6L, HAUS7, LGALS2, B3GALT1, OGT, ATF7IP, POF1B, AK2, FCGBP, P4HTM, DEFB1, ACTRT3, NARS1, RELT, GGT6, ISG15, CYTL1, TSPAN8, MDM4, ALG13, CLNS1A, FLAD1, ACY3, CGNL1,
C1R, DDAH1, BEST2, RASSF9, ACOX2, SLC28A3, PGA4, ATXN7, NLRP2, SLC35D2, CYP4A11, ASCC2, RPL13, METTL25, AP3B2, WWOX, ANKRD34B, CYP27A1, GALNT12, CBX4, LGALS9, MOB2, GIN1, KIF16B
